Pseudomonas syringae pv. maculicola: curated Gene Ontology annotations
Source: UniProt-GOA
Evidence codes: IDA direct assay; IPI physical interaction

biological process involved in interaction with host (biological process, GO:0051701)
- hopW1-1 (Effector protein hopW1-1): involved in, IDA in interaction with taxon 3702 PMID:18266921

protein binding (molecular function, GO:0005515)
- hopW1-1: enables, IPI with UniProtKB:Q8RXV3 PMID:18266921; enables, IPI with UniProtKB:Q9LYU4 PMID:18266921; enables, IPI with UniProtKB:Q9M8M7 PMID:18266921
